Organism: Mus musculus
Source: Gene Ontology annotations
Aspect: cellular component
Evidence codes: IEA electronic annotation; ISO sequence orthology

Genes annotated directly (4):
- Vamp2 (vesicle-associated membrane protein 2): part of, ISO
- Snap25 (synaptosomal-associated protein 25): part of, ISO
- Stx1a (syntaxin 1A (brain)): part of, ISO; IEA
- Cplx2 (complexin 2): part of, ISO; IEA

GO term: synaptobrevin 2-SNAP-25-syntaxin-1a-complexin II complex
A SNARE complex that contains synaptobrevin 2 (VAMP2), SNAP-25, syntaxin 1a, and complexin II (or orthologs thereof).
Identifier: GO:0070033
Parent terms: is a SNARE complex
